Organism: Mus musculus (genes given as human orthologs)
Source: Harmonizome dataset ENCODE Histone Modification Site Profiles (part 1 of 3)
Set type: histone modification site profile
Association: gene-histone modification site profile associations by modification of histone near gene in cell line
Measurement: histone DNA-binding by ChIP-seq

Genes (7993):
TPR BTNL2 FANCM CACYBP XRCC1 MTA1 XAF1 HSPB3 NDRG1 PLIN5 ARMC12 ATG101 FOXRED2 FNDC10 ACSM4 LIMS1 GEMIN8 MPND CHMP2B TMEM68 YTHDF3 PRMT2 DQX1 ZMAT2 NFATC4
COPS7B ATG16L2 PACRGL RAD51C DNAAF10 ING4 MOCS2 UTS2R GSG1 PCP4L1 NUDT17 LAPTM5 HIPK1 LOC100505767 AS3MT CA1 MUSTN1 SLFN12 PUSL1 CD82 IKBKG NOC3L ZC3H13 ECD PRXL2C
CHST12 PRPS1 MNS1 CCT3 JUN LSM11 SLC7A7 EIF3J EME2 HOXC6 ATG4B MAGEB3 MIR335 ASB5 CENPV PREP H19 KDM2B ANKRD40 C11orf16 SH2D5 MORC4 ZNF799 GPR45 TM9SF4
NPFFR1 CYP20A1 CAPN11 USP38 BTNL9 EIF2AK4 CXCR5 RPP21 KAT6B ARMCX2 SORBS1 MLKL STMN2 SLC5A11 ITGA8 ANKRD28 SPDEF CDCA7 DMAC1 VWA3A SLC25A28 PRPF38A IRAK3 HLTF ZNF235
LAMP1 WFDC12 AP4B1 VSTM5 PLCB2 LGI4 TMEM38A TRIM31 FASTKD1 CNOT3 AIRE CTXN2 CIB1 B4GALT1 ALDH4A1 SKA3 ZNF688 MICAL1 CDC25C LRRC17 ASB8 UBIAD1 BTNL10P TMEM202 ZEB1
CFAP184 GGCX IFNL3 YES1 RPL7L1 TXNL4B DCTN5 CYB561D1 TTK TYW3 MRPS2 TCEANC BRAT1 ZC3H12A SMIM10L2A GRPEL1 CIAPIN1 XRRA1 RBM17 GFPT1 SNORA75 RCAN3 VPS50 BBS12 SNORD12
CFB MYCL LSM1 IFT74 IFT52 CENPC TNRC6A COPB2 CCDC138 SPDYA BCAM H2BC8 FLNA CCDC142 ERN1 B3GALT4 PKHD1L1 ATF7IP PLK4 KLF2 DHFR MYH11 GPR62 RFWD3 ABCF2
NCOA5 OSBPL8 MIR191 PHIP SMAD6 ZNF878 IFT25 PI4KA COQ4 AKR1B10 EXOSC9 SFSWAP ETFBKMT COQ3 SMS H1-5 SERF1A AP1M1 NIPSNAP1 RHPN1 DUSP29 PPP2R1A DYNLT1 DNAAF2 CD59
PSMA2 AKAP9 SPCS2 CLRN2 LMAN1 ATG14 HTT CABP1 RGS13 CC2D1A SCARF1 EEF1AKMT1 SNORA41 RPN2 HIBADH TCEA3 ZNF382 MRPL45 C1GALT1 KBTBD7 GLS PSMC2 HK3 PIGU TMEM119
MIRLET7E MXRA8 FBRSL1 TGFBR1 CHKA JRK BBS1 GGNBP1 VDAC1 SEC22A MRPS22 VWA8 AGO2 CCDC30 CCR8 NTMT1 SBK2 FAM53C HOXC11 CKAP2L DEPDC1B SCAF11 SIGMAR1 RMDN2 HINT1
SDC1 RAMP3 SCAMP3 CNKSR1 CNEP1R1 SLC35E3 VIRMA RBAK ELOA NLGN3 C5AR1 C2orf81 CHD8 PLEKHO2 CCDC50 ARID3A MRTO4 PRKAR1B MED13 SRPK2 P3H1 SPMAP1 MAD2L1 PKIG PTBP3
THOC5 POGLUT2 LILRA6 ARMCX1 UBE2G2 SLC7A11 CHCHD5 SLC16A11 ZFAT PNCK TMEM67 SERPINC1 RAMP2 PLAT SERPINH1 ZNF629 CDIP1 ARL4D DGAT2 PPP1CB HTR5BP VGLL4 ZAR1L SH3YL1 KIFC3
TIMP3 NSRP1 HPD GRK2 POMK KANSL2 POT1 COXFA4L2 MRGPRF UBA7 POLD2 LAMC1 BLCAP ZC3H18 WSB1 VWCE FZD4 MAPK14 PKD1 DOCK9 POLR2M MED21 FAHD1 FOXD2 CHD1L
NFIX NDUFAF1 DNALI1 EFNB3 CD274 ENO2 PCDHB18P PEPD HELQ HINT2 TMSB10 PXK DDIT3 LHX9 ZNF740 TSPAN31 TMEM53 CREB3L4 UCMA ERLEC1 SOX12 RHPN2 CALR NUDT2 PUS7L
CNNM1 MRPL15 WASHC3 TCHP R3HDM2 TRIM21 ATG3 FOLR2 RPL32 ZNRF2 SLC22A4 SSH1 NRG4 SDHAF1 VRK3 DBNDD1 SNORD103C ZNF593 B3GNT2 FBXO43 PLK3 PPP1R1A ANPEP MDH1 PPP1R3E
SMCO3 CEP350 ASPH CHUK CTSO RHOD IFT172 GAPVD1 NUDT4 NUFIP2 PGAM2 MTMR14 CD27 GP5 RPP14 PRSS44P HGD ZNF639 HNRNPLL ADRB3 C12orf43 GRIN1 TULP1 ZNF395 MEI4
CYFIP1 FBRS CNBP ANGPT2 POC5 SEPSECS GPT SNAPC1 SLFNL1 NTN4 TMOD3 PDIK1L POLDIP2 YPEL5 ABLIM3 AGR2 RPP25 REXO2 EMILIN2 TSC1 SLC25A39 NCCRP1 SLC9B2 LPAR2 WDR75
EPS8L1 TAX1BP1 WWOX CNOT4 FGR CDHR2 MYH9 GOPC CFAP52 PHF24 CD163L1 COXFA4L3 THY1 TIGIT GET4 KIAA0930 STX1A SIK1 EEF1A1 UBOX5 PTPRU RORC ZC3H11A CRK SELENOH
TREML4 CFAP53 SNHG7 NUP85 JTB CDK5R1 METTL16 LYPD4 GMDS NAA10 HSD17B4 TM4SF19 HEXA CYP2S1 ARHGAP4 HLA-F ACKR1 ELF2 PGS1 ARL6IP1 COPRS CPSF6 TOP2B GAS2 SLC1A7
BECN1 SLC46A1 NKTR SFTPB MFSD2A SNTB2 CCDC57 PRM2 SLC16A8 KANSL3 SNORA5C DDX56 FANCD2 APLF TIMP1 GLIPR1 UCP2 LAP3 PFDN6 BEST2 DUOXA1 OR2AK2 IL3RA UTP15 HSF5
IFT88 MOS BET1 MXD4 MIR148A SLC11A1 SNORD17 OPN3 DDX11 KRTAP10-10 MRPS26 RPA3 ACP5 CASP6 DCAF15 DRC3 MYCBP RAB6A C19orf67 SLC25A18 BICD1 TMEM138 ETFDH PIAS3 MCCC1
SLCO2B1 CARF UBE2V2 ARL14 MIR675 PPP1R42 MYL3 PRKCI EEIG1 TRIB1 PPP1R3C MAP3K6 SELENOM PDCL PTPMT1 BBS9 ZDHHC3 FEN1 ORC5 MALSU1 OR4D11 HAMP CCNO ZNF274 NIBAN1
NTRK1 CTPS2 ZNF407 PCBP4 HSBP1 PIBF1 DLAT GLT8D1 SPN USP6NL CSDE1 SNORD66 STX8 RTF2 JPH4 TPD52L3 OR6S1 COPS2 HLA-A MAN1A2 CAT EI24 LSM2 LIPT2 RBM28
GASK1B BTBD8 LMTK3 DYNC1LI1 VTI1A ZNF226 SNORA69 CCDC181 MTX2 PARL SEPTIN11 SAXO6 PAPSS1 MYORG PCMTD1 RAE1 NDUFB4 CALML4 MRPS17 PANK3 KCNN3 MTDH KIF18A ZNF397 KLHL35
C17orf78 NAA80 CYB5B SNRPF CMTM2 SLC25A20 MIR876 GPR35 NAA30 PDIA5 CTU1 EEFSEC ZDHHC16 GRM4 WDCP SLC3A1 IQCF5 GMEB2 UBA6 POGLUT3 RPL31 SLC10A4 TMEM120A SNORD89 TIA1
HSPE1 GLUD1 FA2H ARL6IP5 SLC26A6 NDUFAF7 ACRBP RASA4 PPIH BCL9L ASCC1 SAP18 DUSP26 RPS15 ZFAND4 BBLN PRRT3 MRPS16 IKZF2 CHEK1 KCNJ8 HGSNAT SEC14L2 RPL24 DDR1
MIR330 LRCOL1 ANKRA2 MAN2B2 C3orf62 NOL6 UVRAG WDR3 PCDHB19P NCOA6 ITGB4 ITPKC SDHAF3 C3orf18 MED11 C2CD3 ABCG4 PWP2 ZNF560 SHLD2 AKAP5 SHPK NFKBIA SIX5 MRPL3
MIR96 SLC8A2 COL4A4 SRF CLCA4 NUDT13 MCAT LRRC49 FERRY3 SLC4A3 PTGES3 TRAF3IP3 ECT2 CCS PLCXD1 EIF4EBP3 TRMT1 DYNC2I2 UROD NINJ1 SH3RF2 SNORD52 CLDN11 PGD CORO1B
TTC4 RBL1 REM2 CEP295NL RHEBL1 SPINK2 SUCLG1 TMEM43 PIN4 RAB29 TESPA1 DUOX2 AFF1 FNDC11 DYNC2I1 TMEM267 TCEAL8 MIR183 NHERF4 DDX6 INHA MIR875 LRRC4C IQCK SMPD1
YPEL1 SQOR CDC27 MON2 ARHGEF6 KRTAP4-7 PDE1B FAM151A KPNA6 RCAN1 TGM4 USB1 SIKE1 PSEN1 TXNDC2 CYTH2 SIAH1 HRCT1 ASB10 LIG1 ZSCAN12 MAPRE2 ERICH1 FBXL5 B2M
CD3D TMEM218 SLAMF9 SNRNP48 ARAP3 H4C6 HYCC1 BRK1 CCDC63 FAM133B RFX3 ATOX1 CCT4 SLC25A26 NEMP2 BAMBI PSD4 TIMM13 TRPV3 NSUN2 AANAT UNKL CYLD ASH2L UNC45B
TRAM1 MIR200A KATNIP MRPS25 ANGPTL7 TTC27 TOM1 SYMPK SEC23IP CRISP2 UQCRFS1 SLC25A16 ZNF595 DNAJB8 TUBGCP3 ATAD3A RNF32 BSDC1 C1orf74 PGF COA3 ALG6 SOX17 TUBGCP5 TREH
SNX29 CLPX DYRK2 RNF38 ALOX12 TMEM237 NUMB KIF16B ZNF426 PARD6B FKBP8 TCTN3 CELA3B TUBGCP4 HOATZ SLC6A9 IDNK EXD2 AMPH OCIAD2 TBC1D22B SPATA31F1 GTF2H4 TVP23B SRPK3
PDPK1 H4C9 CD207 CCND1 MPP3 GFER TCP11 MZT2A FHIP1B CRLF2 SACK1D TMEM70 RSAD1 TNFSF13B DPH6 TPSG1 SART3 MIEF2 DZIP1 FBXO3 PLAC1 SEC31B CDK2AP1 WDPCP ETV2
CEP126 GAL SKIDA1 MKKS HAGH NYNRIN CFAP73 LEO1 CDH24 TRAF6 DNAJC2 SMAD5 MCTS2 SCIMP DCUN1D5 RC3H2 DALRD3 URGCP SPATA45 PARP14 SIGLEC9 TMEM37 CIB3 DMAP1 NOD1
PLCH2 ASB4 OGG1 CHD9 RNF223 SH3GL1 TMEM88 ZZZ3 NPPB OR51B2 MAPK7 GPR162 RTF1 PEX5 HDIP1 ALDOA NDUFA2 MACF1 DPP9 JKAMP ABRAXAS1 SPRING1 COX18 TRIM15 ERP29
MCFD2 EVI2B DCBLD2 TNRC6B ZNF644 MGAT3 VPS26C MC2R BIN1 GPRASP1 SAXO2 CA3 DPY19L1 MAFK GPR55 H2AC15 WASF2 LOC646862 PSMC4 SUSD2 PHKA2 RLF PYURF MRPS28 SRCIN1
CBLL1 AGRP FAM171A2 TMED2 COL9A3 EGFL7 RUFY4 ZNF706 SEMA3C ARL1 NOTO ZNF512 MIR34B ABHD8 IGFALS GTPBP8 CIAO2A ATOH8 ABCG8 NEIL3 NCAPG2 TSC22D3 PALS2 OIP5 TARS1
MR1 CDNF C2orf69 CRTAP FBXO44 NRGN IGFBP6 FAM187B PARN RNF111 KATNBL1 VOPP1 MGLL PRKAG3 ANKS3 PHF20 SPATA2 KATNAL2 RINT1 TRPV4 PARP6 EDRF1 TUFT1 ARL5A EEF2KMT
CLN6 GJD3 BRWD1 CMBL ZNF569 FAM25C KIF18B UBXN2B RTCA REEP2 PAN2 SCYL2 ARHGAP27 PARP2 PRELID3A FBXW9 APPBP2 SERPIND1 NR2E3 UBALD1 RUSF1 ST3GAL2 FAF1 ANAPC5 CARD14
EIF2B2 ZNF445 EDNRA KCNC1 MAP4K2 CDAN1 GCH1 RNF40 NEK3 DHCR7 MMD MTO1 MTHFD1L PDE2A ALKBH8 SKA1 SMIM13 MSL3 KRAS AEBP2 STK3 MIR138-1 EMC3 MEX3C NAT10
CLTB ELP3 PWWP2A GOLGA7 NEDD8 CASR HAUS6 OPRL1 DCTN3 MICU1 SNRPE FKBP6 SPAG9 RDH14 IFNL2 CRYZL1 EDC4 KLHDC1 C4orf17 MS4A10 TMT1B POU2F2 SETD6 FKBP5 PRRT1
NLRX1 ZBTB17 NONO PSKH1 RBBP8 PODN WIPI1 TOP1 IFT122 DGCR2 QTGAL APOBEC1 PMEL EZH2 NDOR1 MBTPS2 ACAD11 AFG2A PRADC1 RPS6KL1 ANXA5 RNF25 CBLC COX16 NUP133
TOR1B SIL1 ADGRE1 SPMAP2 RER1 ZFP30 WFIKKN1 LBR TMEM229A PTPRN ATP23 FNDC3A PRR14 TOX4 GPATCH4 PPP3R2 PFAS SLC35D1 DGKE LRRC26 ZFP28 KLHL40 MIR711 ZNF579 ZNF416
CA14 LRRTM2 CRBN MYO9A RNF187 PSMB11 RPL22L1 SLC35G3 PAK6 CMTM3 NCKAP1L SLC9A6 LOXL2 VMA12 TNRC18 LXN TFB1M HSPA4 TRIM36 HAS3 DBNL SOS2 WDR24 C1orf52 SCD
MIR125A THOC3 RNF19B EXOSC3 ALOX15B DPP7 CASD1 SEMA4A GSPT1 KIF3C ZC3HAV1L TM6SF2 TWIST2 H2BC15 UBE2N PAPOLG IL1R2 RHOBTB3 SET PCK2 ARL4A SH2B1 PDZD4 TTF1 TIMM44
B3GNT3 THAP4 AK1 GPKOW WDR47 CALM1 GLTPD2 DNM2 KCNK4 TMEM131L MFAP3 HARS2 ADAMTS6 PDZD8 NLRC3 PDIA6 ZFPL1 R3HCC1L POLR1G HSPA2 STAT6 SERTAD2 MIR181C NAXE XRCC2
RHOB DNM1 NOL9 MTFR2 GSTM4 MIR877 RAB34 LOC152586 ABCA13 TEDC2 SNORD61 METTL1 ZBTB11 WDR33 GOLGB1 SLC27A4 SPINT1 MRPL16 NOTCH1 CIAO3 LLPH ACP1 TRIQK CINP DANCR
OTULIN SUV39H1 GFOD2 FBXO32 GBGT1 FBXO22 TOM1L2 NEK8 PEX6 ANKRD37 DENND2C WBP2NL PLAUR ATF6 HARS1 SERINC3 CDC7 HEATR3 LARP7 RAPH1 SELENOO SYCE3 USP39 UBE2E1 CCDC68
STX6 KPNA7 CCNH CATSPER4 CRELD2 PI4KB SLC16A4 POLE4 DNAJC10 SMC2 ANKRD1 KIFC1 SMARCD1 ACTR3B MTCL3 WDR82 PHAF1 SLC4A1 CHMP4B TCF19 H3C1 MICU3 FANCC ALDH8A1 DPY19L3
GPR87 TENT4A ACER3 CAGE1 CDKL1 NUDT1 CERS1 OR4E2 RNF214 GRAMD2A MYNN RLIG1 NXT1 ANKH MMEL1 LEAP2 RALGAPB RAB12 ERI1 ATM ERN2 BIVM RDH12 ALPK1 FCER1A
THUMPD1 SEC61A2 MIF4GD ZAP70 SC5D H2AC21 ALMS1 XPNPEP1 ATG10 DNAJC27 RFC4 PET100 GPR108 ZCWPW1 IGSF9 ZSCAN29 MPDU1 SPIN4 ZNF638 NEDD1 PDS5B CACFD1 ACSM1 MCRS1 TIFA
ZNF597 PDCD6 CLCA2 TBX19 HELZ AKR1B1 LIG4 XPNPEP2 PHKG1 COX14 PTAR1 KRTAP12-2 NFAT5 SSC4D AP3S2 TGDS C11orf71 DAZAP2 IGDCC4 PAQR5 TFE3 THG1L SLC12A6 NAA40 HINFP
RPP40 WDR45 E4F1 CLCF1 EDF1 DHX32 TULP4 STARD6 SLC38A6 C11orf68 EPHB6 ASIP TRPM2 SPZ1 PNPT1 HSPA5 GFRA4 MMACHC DHRS7 EFNB2 DKK4 CD36 SCLT1 H2AC14 NEDD9
GBF1 IDI1 PCIF1 C1orf54 MIR199B PANK1 LOC100130301 EHD4 ATAD1 RAC3 FOXK1 FAM219A LGALS3BP TEX9 SPAG4 C12orf60 UPP1 SENP5 ZPBP IL17C NUP98 LRFN4 FOSL2 DESI2 SCARNA2
PRSS41 KLHL25 UQCR10 COG5 GPATCH2L FAM89A NADSYN1 FBXO46 ALDH9A1 PPP1R14A ALG5 LILRB3 PMM1 HPDL C11orf58 PRDM2 ADAM1A MBD4 PLK1 ACYP2 NGB TRMT5 LHPP RAP2B HRAS
RAB3D LINS1 IFT43 ZYG11B CBFA2T2 PPP1R7 PIAS1 TRAM2 CA5A ZNF184 GIPC3 YIF1A CEP250 ARL2 PGRMC2 TBPL1 IL10RB FDPS TERF2 PILRB CCDC177 PAOX RPS12 NEUROG2 TMBIM1
FAM169A AKAP19 KMT2A AAGAB COLGALT1 RNF128 MYRFL CYP2E1 RPUSD2 ZKSCAN4 MAB21L4 ODR4 IDH3B RBM4B PRSS16 CDHR5 H3C10 CARNMT1 ITGAL CHRND HERC6 KCNU1 KNOP1 PALB2 TCF12
RXRA CCNDBP1 ACSS1 WDR19 TMEM230 TOMM20L EMP3 FBXO21 WDR83 SCGB1A1 RTN3 USO1 RIF1 EIF2B5 ENPEP ATF6B C3orf38 ZNF282 ERC1 RAB3B CMTR2 VPS51 GPNMB DNAJC28 SLC45A1
SLC5A6 JOSD2 SMCHD1 GSTP1 ASNSD1 PRPSAP2 MND1 CFD RPS6 MIR375 CD6 SPRYD7 VEZF1 UBR1 RYBP C8G POLR1B CASP2 ARFGAP2 ZRSR2 RAD9B THTPA PRCC PACC1 STX11
WDR62 PTPRH SNORD42B RADX CLEC16A HTR1D KRT8 KBTBD8 CCDC33 TOPORS CLEC18A H2AC20 ST8SIA1 TNFAIP8 EID2 ELANE ARVCF TBCE NMI CHST1 SHCBP1L RPPH1 GUCY1B2 IL5RA COPS4
TBL1XR1 PIH1D2 ACTL6A SNORD22 C2orf76 TOPAZ1 MIR186 MYO7B OR6K2 H2AC13 ZSWIM1 SLA2 LMNTD2 RNMT SLC35F6 ZNF773 ZBTB14 NMRK1 FAM89B DKKL1 HUS1 C1RL PHAX PRKRA IL23A
LYZL4 BCAR1 DACT2 CRB3 ZC3HC1 OR2M3 GPR75 ZNF665 MCM8 RPTOR GPR153 PGM2L1 C3AR1 CCDC167 HYI HRH3 PRG3 FOXJ1 PIGR B3GALT2 CMTM5 LARS1 DNAH2 CPSF4L FDXACB1
ITPRID2 NANOS2 SYPL2 RIGI USP53 HES6 AAR2 NDUFAF2 LRRC14B ELAPOR2 MTUS1 STAG2 PLPP5 ATP6V0D1 PUS3 SLC38A8 SLC35B4 ABRACL PRX AK7 RNF20 APOA2 WDR77 TP53TG5 RANBP17
SMG6 PCLAF FMOD CRYAA SLC6A8 GALK2 NOP16 CABYR WDR91 SLC38A9 TPGS2 AAMDC PHF14 WBP1L PLIN3 ARV1 TSLIG3A ADAM3A NFS1 KIF9 OVCA2 OR52K2 SMARCA5 FAM8A1 SLC17A9
SNU13 ZSCAN22 RETSAT MIR424 GARS1 PROX2 BCL7B SARNP CCDC61 PDE4C HADH TEX26 NDUFC2 KLRG2 CFP PHYHIP CRYGD RMDN1 GBP2 SSNA1 CPA5 DSTYK ZNF771 PPP2CB NR1D2
HIF1A SRP54 PLA2G3 PAXBP1 BCL10 ZNF750 PSMB9 PLA2R1 RECQL5 ABCF3 S1PR2 IGFBP5 FAM186B HAP1 STAT5A MAPK1 NFE2L3 EMC1 RPL34 CUL5 ACSM5 CHD2 GABARAP H4C16 FBXO27
SLCO2A1 TMEM87A KNL1 POFUT4 CLUH EPB41L5 HSPA13 GPIHBP1 ADAM22 FAR1 UFM1 PCOLCE PGPEP1L NSMCE4A CLDN19 EXOC6 ITFG2 MRPL43 OXLD1 WDR43 NPR2 CNTN2 CCNC ASPSCR1 KCND1
PTEN PWP1 MPL TIMM10 RGN C5orf24 MYBBP1A COIL ESYT2 ASF1A ZNF14 ITK KRI1 ACSM2A NUDT19 OR2T4 FGD6 RIOK1 SHLD1 XYLB CARS2 HTR1B BCL9 PIK3CD SFXN4
ANO8 U2AF1 TIGD4 CCDC127 ELK3 TLR9 RNF145 ZFP14 UQCC5 ACTL6B CFL2 TEP1 ZNF267 NOXRED1 DXO E2F7 CEP104 ITCH DNPH1 CDK19 CIART MEPCE INTS11 LDHC HDAC6
C2CD2L EXOC3L1 ITGAE MALT1 ARHGAP33 OR51B6 PAQR3 DENND1A GPER1 GPS2 NF1 USP22 EVI5L OGN RPS2 MED24 ACBD5 HYOU1 CHAMP1 PLEKHH1 RASGEF1C TBC1D1 MECP2 ERAS PPT1
NRN1L PTPN4 VARS2 BSCL2 TRIM59 PCDH12 GATA2 REST PPP4R2 SIRT3 RXRG LTA KNSTRN NXPH3 ASB16 COQ5 KCNG2 AIF1L TUSC2 MIOS CDK8 C1QTNF1 KLC2 ZNF148 CNOT8
PPP1R35 BMP10 AACS DEPDC5 TRMT10A COQ9 IVD MED31 SEC62 MYLIP FBF1 EID2B LRRC28 AGPS CPSF4 ITSN2 THAP1 MIER1 OSTM1 CCNY ABCC12 BLZF1 ATP6V1G2 ADGRF3 CLOCK
SPTSSA HCN2 EPHX3 SOCS7 P2RY14 GSTT1 C19orf47 WDR13 E2F3 WDSUB1 MORN4 SEC61B LCORL RWDD2B ADCK1 PSME3 PRKN PLA2G10 OBSL1 ESAM OTOP1 BABAM1 NDUFAF5 CDV3 TRUB1
BCL2L2 ALS2CL P4HA1 C1QTNF4 OSR2 CTNS CCDC18 LRP11 TMEM95 PHKA1 LYSET MFSD8 TMPRSS12 BOD1L1 MAIP1 H2BC13 DCUN1D2 KAT2B STN1 PLOD3 SNORD7 MRPL51 PLD3 ACTMAP KIDINS220
SEC63 RPS21 OCM AMN1 PAK2 GSTA1 ATXN2L DENND5A GORASP2 RABL6 RAMAC DLG5 MMGT1 CDK9 IMPA1 RRAGC MSRB2 TGFB3 TBC1D8 PHGR1 RAB33B CTDP1 PTPN22 QSER1 MKS1
SBF1 ERCC8 CARD9 COQ8A TBC1D31 TRIM68 ZDHHC8 TRA2A USP12 EXOC7 TTC12 REV3L SDHC FAF2 GRXCR2 TPK1 CPA3 STIL LOC102723903 RASL11B TPP1 CEP170 MRO NUBP1 SDS
ADRA2A EBPL FAM221B HAUS4 NDUFB2 FAIM ACTG1 CFAP77 VSIR SCN5A TP53BP2 PAPSS2 PROZ AURKB ERCC6L MIR214 PCDHB17P BRI3 MRPL20 KDELR1 PER3 JUNB MICALL1 FSBP ACCS
RPL11 F13B KCNQ4 STT3A EBF1 IARS1 SNX12 NXPE2 ABHD3 COP1 VPS37C AKAP11 PIK3R3 GPD2 CYB5D1 CX3CR1 CEP55 LONP2 ICAM1 GSTK1 DUSP15 HDAC3 CEACAM1 PIGK FIP1L1
ZKSCAN1 LSM6 TPST1 PIK3R4 PUS7 MAGED2 ATP5F1B GATA1 MAPK8IP3 SUDS3 EZH1 CACNG1 PTAFR NELFA SIX4 TOM1L1 FIMP1 ZNF606 SLC17A5 RIPK3 PLEKHF1 ALDH7A1 HEY2 SSH3 CBLB
COMMD7 FCSK ADSS2 CNMD SOFU1 RPL8 PALM2AKAP2 RPS19 LST1 TIAL1 PDE8B FOXN2 NUB1 PCGF1 BEX3 TLCD1 REC114 TMEM116 DTX2 JSRP1 SYP LZTR1 TSPAN18 S1PR1 RBX1
LOC100652824 MIR3064 SLC2A7 ARL13B CHID1 MAPK15 EXTL2 COG6 MIS18A LMBRD1 RFTN2 MSANTD1 PER2 MYOG GNG10 APBA3 MIR449C LIME1 PINLYP SRR ALG8 IFT54 CCDC158 ABHD14B FGF1
TIMMDC1 NAGS CFL1 ZDHHC1 APPL1 SRGAP2 CAMSAP1 DNAJC21 CCDC102A NEU3 MRPL23 FAM193A RTEL1 TMX3 SLC27A3 GPATCH1 MSLNL DYNLT2B RNF14 MIR219A1 HSPA1L ADAT2 PLPP6 ZFP36L2 PHTF1
GCFC2 TERT HNRNPDL TBC1D23 SLC25A14 ZNF3 SLC22A17 PSPC1 CDCP1 OGFRL1 HEATR5B PTK2 CD38 CIROZ RNF151 ZC3H3 EFCAB5 CRADD VPS41 MCCC2 MICAL3 IKZF5 GMPR2 DAGLA HPCA
PLP1 BPNT2 ZHX1 AGPAT5 DOK7 PDE1C TBCD CDKL3 CYP4X1 NOSIP CTF1 TLCD5 BTBD16 RBKS MIR24-1 ETV3 TMEM82 SLC26A9 LYST CCDC28A FBXO2 SMG7 MS4A6A ACADS CD8B
GDF1 NFATC2IP LGALS8 ZCCHC10 OFD1 MTRES1 CARD6 EIF3M NACC2 TMC6 URAD TEX14 H1-2 NRF1 SPCS1 FAM174C LMLN C8orf33 TMEM170A CNR2 XPR1 DDX54 KLHL10 DNAH1 C2CD4A
TPX2 TPMT CREBZF VAV2 NRROS FMR1 ZNF281 PRIM2 KLHL7 TF GPR151 COG7 TEX38 CSRP1 COL1A1 ZXDA UBE2B GALC ANXA7 TLR6 KNCN KCNK13 CFI HNRNPH1 ZP3
GPX1 DOCK2 DDHD2 CDCA8 SLC25A45 PHF12 NEMP1 NUDT16L1 SVBP EFNA3 CD5 STK38 NCK1 SMO ETV4 CXCL9 SEPHS1 H2BC27P BTF3L4 NDUFB8 BGLAP MYO1A HDC ANKRD13D LRGUK
TGIF2 SLC22A13 STXBP4 ARMC5 FUBP3 SAMD9L RAB26 RNF103 RSPO3 CASP8AP2 PIGY DDX19A HSPA1B SNORD73B IFNAR2 PRSS42P CCZ1 ZBTB40 GDI2 C4orf46 NRDE2 RPL38 NIF3L1 TIGD3 ETAA1
SLC10A1 SF1 FZD9 LDLRAD4 TMEM100 ATP5MC3 TRMT61B PKNOX1 SACK1C NID2 ZBTB46 UQCC6 TMPRSS13 RGS12 TSPAN1 HCCS CHEK2 KHSRP NDUFV3 FAM241B CLDN12 RGS1 ZMYND10 MIR484 AKR7A2
CCDC32 MMP11 C2CD2 MIEF1 ACLY ZNF175 CGREF1 TASL ACTL10 IREB2 DDOST POLRMT ACSS2 GBP3 UBE2T NDUFA13 CRHBP C1D KCNQ1 CRIPTO BAZ2B ADAMTS5 UBR5 CENPO PRDM1
H2BC21 ZNF398 CWC25 ARRDC1 INIP PHF21A GFRA3 DRC7 CDKN3 CEP131 YPEL4 PANK4 ALDH3B1 RNF169 POM121 RIMOC1 RPL27A SRSF3 SUSD5 PSD3 TMEM63C BRD3 LAIR1 DCTN4 CPXM1
HEATR1 KATNB1 LYRM2 PKP3 RBBP5 SPAG6 PNPLA8 DIMT1 MFF HGFAC FRMPD1 ISOC2 LIN37 MIR193B CCDC34 TRIM44 SLFN5 CHMP7 SLC38A5 PSMB7 KRTCAP3 NARS2 CRYAB RSPH3 GNG12
MTPAP BRME1 SRP14 VAPA THRSP ASB11 MRPS18C HMGN1 CYB561A3 C2CD4D YPEL3 MIR429 LIN54 C7orf25 ENHO ANAPC15 TMEM101 MIR9-1 MIR99B MMP27 ABCA1 MIR503 SNORD83B ABI1 AUH
ERO1B UBE2L3 LMBR1 AFG3L2 NRIP1 NEPNP IDH1 DPP8 PDLIM2 ABCC10 ZNF768 TOP1MT TET2 CPTP NPC1L1 EYA1 ACAP3 GNG7 MCHR1 CYFIP2 CLHC1 GNAT1 PRSS43P TRAIP HBE1
KRT222 NPAS2 COXFA4 ACOT8 PXT1 CCR3 NR1H3 GALNT4 NAGK FSD2 ADAM15 UBE2K STAP1 RHOBTB2 DEAF1 VTN PLLP ANKRD55 TNFRSF10B TMPO GPAM RNASE10 MPHOSPH8 DUT GFOD1
DCAF13 ERCC5 LAT2 NLGN2 NPHP1 POMT1 NDST1 UQCRC2 ALG2 ZFP69 DDRGK1 PRAMEF8 APPL2 DDX50 CDK20 TMEM139 FBXL13 SNORD15A RDH10 FXYD3 CABLES2 NDUFB10 RALB H2BC11 RCE1
TLE3 SGSH H2AC1 GTF2F1 NEXN SAMD4B TFAP4 SHF C6orf47 OSBPL7 CFAP298 TNKS2 MIR1306 IRAK4 MRPS31 PIK3C2B B9D1 TMCO4 CIMIP4 ORC4 TAOK1 ADGRF2P ABCD3 GDF3 ACTC1
TNIP2 PABIR1 NBAS CEP83 MYH14 DBN1 ZMPSTE24 DECR1 RBPJL VTA1 ZDHHC6 C20orf96 GDE1 RAET1E TREML1 RAP1B GJB1 RPAP3 SRA1 ATF4 LRRC43 LIX1 PLEKHA3 PTPN21 IL18BP
N4BP3 DRAXIN GTSF1 MED17 GUCY2GP NABP2 MOAP1 P4HA3 PPIG GARIN4 BPTF CHD6 TSNAXIP1 TNKS CDR2 FBXL14 NDUFA1 PIK3CA UTP14C CBFB PLA1A C1QTNF5 HUS1B SNUPN PAX3
RELL2 GAR1 CA9 SFXN2 GSTT4 CCDC92 ANXA3 RTKN COMMD2 TXNDC11 SNAP47 PRKAB2 MARK2 SLC25A5 VRK2 PCBP1 DRD3 STAB2 ADIPOR2 DIP2A ATP6V0B CRTC2 NXNL1 SPPL2A STK35
SNAPIN CDK5RAP2 MESP1 BCAP31 TBL2 CALHM6 IQGAP3 SNHG9 ZNF239 CHN1 TMEM125 ADAMTSL1 CEL DYRK1B B4GALT7 TIMM50 ATL3 EFHB NME2 RAB3IL1 MTHFD2L CFLAR ZNF438 SPICE1 ARID1B
FBXO10 PLOD1 NBN ZDHHC9 AHSA2P HYLS1 RIC1 ALPI NSUN6 FN3KRP EVI2A PEX16 NKRF PCDHB16 GPSM1 RNF125 RHOV AKR1E2 TFAM DNM3OS MTTP CACNB1 CRPPA ANKRD34A POP1
ATRNL1 MCM10 IFT56 PARP4 ZBTB6 C1orf159 DCAKD DISP2 ARSK CAMK2G ATP6V1A METAP1 MFN1 PLA2G4B METTL13 MS4A2 FTSJ1 DYNLL1 ZSCAN25 RING1 MMP17 DBNDD2 KCMF1 TIPRL PHF23
RMRP CEP128 ACSF2 FAM3C CFAP44 WRAP73 PIGW SLC49A3 C18orf54 FIGLA SCCPDH SMC5 ESPL1 RAD54L2 SH2D3C PFKFB1 H4C8 SCNN1G REPS2 MIGA2 S100A4 OR10X1 PSRC1 SNORA17A ACADL
FAM50A RDH11 OMG TMEM150A PPP4R3B ELF3 SETD7 ANKRD16 RBMS2 SIMC1 LCA5 RPLP2 TP53INP2 PCSK7 INTS3 KMT5B ZBTB8A FN3K STARD10 RBPMS TARM1 NASP PRKAR1A TNFRSF12A RPS3A
ADD3 LTK IRF7 CLCN3 GTF3C1 P2RX3 ZNF180 IGBP1 CFAP206 TTLL6 PTBP2 DNAJC19 ATR TAS2R41 RFX7 DDI2 ONECUT3 NAXD CSAD METTL15 HAUS1 TMEM167B PCDHB14 ZNG1A AFG3L1P

Set: H3K4me1_G1E-ER4_mm9_3
